# Respiratory chain complex I (intermediate VII/650kD), mitochondrial

Organism: Homo sapiens
Source: Harmonizome dataset CORUM Protein Complexes
Set type: protein complex
Association: protein-protein complex associations from curated complexes
Measurement: association by literature curation

Genes (10):
- MT-ND1 (mitochondrially encoded NADH dehydrogenase 1)
- NDUFA2 (NADH:ubiquinone oxidoreductase subunit A2)
- NDUFA6 (NADH:ubiquinone oxidoreductase subunit A6)
- NDUFA9 (NADH:ubiquinone oxidoreductase subunit A9)
- NDUFS2 (NADH:ubiquinone oxidoreductase core subunit S2)
- NDUFS3 (NADH:ubiquinone oxidoreductase core subunit S3)
- NDUFS4 (NADH:ubiquinone oxidoreductase subunit S4)
- NDUFS5 (NADH:ubiquinone oxidoreductase subunit S5)
- NDUFS7 (NADH:ubiquinone oxidoreductase core subunit S7)
- NDUFV2 (NADH:ubiquinone oxidoreductase core subunit V2)

Link: http://mips.helmholtz-muenchen.de/genre/proj/corum/complexdetails.html?id=2904
